# mitochondrion

Organism: Nakaseomyces glabratus CBS 138
Source: Gene Ontology annotations
Aspect: cellular component
Evidence codes: IDA direct assay; IEA electronic annotation; IGI genetic interaction; IMP mutant phenotype; ISO sequence orthology; TAS traceable author statement

A semiautonomous, self replicating organelle that occurs in varying numbers, shapes, and sizes in the cytoplasm of virtually all eukaryotic cells. It is notably the site of tissue respiration.

Genes annotated directly (32):
- ATP22 (Atp22p): located in, IMP PMID:38242855
- tH(GUG)7mt: located in, ISO PMID:12527359
- Cgai1: located in, ISO PMID:12527359
- tR(UCU)10mt: located in, ISO PMID:12527359
- tT(UAG)1mt: located in, ISO PMID:12527359
- tF(GAA)7mt: located in, ISO PMID:12527359
- tM(CAU)9mt: located in, ISO PMID:12527359
- tT(UGU)4mt: located in, ISO PMID:12527359
- tE(UUC)10mt: located in, ISO PMID:12527359
- tW(UCA)1mt: located in, ISO PMID:12527359
- Cgai3: located in, ISO PMID:12527359
- tS(GCU)4mt: located in, ISO PMID:12527359
- tN(GUU)10mt: located in, ISO PMID:12527359
- tY(GUA)7mt: located in, ISO PMID:12527359
- tG(UCC)3mt: located in, ISO PMID:12527359
- tK(UUU)4mt: located in, ISO PMID:12527359
- PGS1 (CDP-diacylglycerol--glycerol-3-phosphate 3-phosphatidyltransferase): located in, IGI with SGD:S000000510 PMID:18343926
- TRX3 (Trx3p): located in, IDA PMID:37105080
- tL(UAA)4mt: located in, ISO PMID:12527359
- Cgai2: located in, TAS PMID:12527359
- tM(CAU)8mt: located in, ISO PMID:12527359
- ATP3 (F1F0 ATP synthase subunit gamma): located in, IMP PMID:38242855
- PUP1: located in, IDA PMID:21408004
- tP(UGG)8mt: located in, ISO PMID:12527359
- tV(UAC)3mt: located in, ISO PMID:12527359
- DSS1 (exoribonuclease II): located in, IDA PMID:29311576
- tI(GAU)1mt: located in, ISO PMID:12527359
- tQ(UUG)7mt: located in, ISO PMID:12527359
- tC(GCA)4mt: located in, ISO PMID:12527359
- tA(UGC)6mt: located in, ISO PMID:12527359
- tD(GUC)10mt: located in, ISO PMID:12527359
- tS(UGA)3mt: located in, ISO PMID:12527359

Genes annotated directly: located in, IEA (47):
CAGL0K10274g CAGL0G01925g CAGL0F01331g CAGL0L02233g NUC1 SUV3 CAGL0J06710g CAGL0F05423g YFH1 CAGL0K10978g CAGL0K10120g CAGL0M12881g MDL1 CAGL0L05280g CAGL0E02387g GPX2 CAGL0D01496g CAGL0I10791g ATM1 CAGL0K05775g ACO1 CAGL0M07271g CAGL0M05951g CAGL0M07183g CAGL0J03124g
SUE1 COX12 CAGL0D05808g CAGL0M08382g CAGL0J06226g CAGL0G03905g CAGL0M12012g CAGL0M03685g CAGL0F08239g CAGL0G03201g CAGL0M05577g CAGL0K12628g CAGL0K07315g CAGL0A03949g CAGL0G01364g ACO2 CAGL0M12386g GLR1 CAGL0J10868g CAGL0I01496g CAGL0F07172g CAGL0M11286g

Further genes annotated to more specific terms (30):
BAT2, CAGL0A01980g, CAGL0A03784g, CAGL0A03927g, CAGL0B00682g, CAGL0B03608g, CAGL0C01793g, CAGL0C03652g, CAGL0D03102g, CAGL0E04356g, CAGL0E04928g, CAGL0E05324g, CAGL0F03685g, CAGL0F08085g, CAGL0I04796g, CAGL0I05720g, CAGL0J08976g, CAGL0M00198g, CCA1, GEM1, HOG1, HSP60, LSU, MDM34, MRPL4,
RIP1, RPR1, SDH4, SSU, VAR1

Identifier: GO:0005739
Synonyms: mitochondria
Parent terms: is a intracellular membrane-bounded organelle; part of cytoplasm
Child terms with annotated genes: mitochondrial envelope (20); mitochondrial matrix (11); mitochondrial protein-containing complex (10)
